Organism: Homo sapiens
Source: Harmonizome dataset GeneRIF Biological Term Annotations
Set type: biological term
Association: gene-biological term associations from literature-supported statements describing functions of genes
Measurement: association by literature curation

Genes (9):
- AKT1 (AKT serine/threonine kinase 1)
- AKT2 (AKT serine/threonine kinase 2)
- AKT3 (AKT serine/threonine kinase 3)
- CHUK (component of inhibitor of nuclear factor kappa B kinase complex)
- ESR1 (estrogen receptor 1)
- IKBKB (inhibitor of nuclear factor kappa B kinase subunit beta)
- PGR (progesterone receptor)
- PIK3CA (phosphatidylinositol-4,5-bisphosphate 3-kinase catalytic subunit alpha)
- RICTOR (RPTOR independent companion of MTOR complex 2)

Gene set: serine473
